Transcription factor: DBP (D-box binding PAR bZIP transcription factor)
Species: Homo sapiens
Database: ChEA3 tissue library, upper GI
Content: genes co-expressed with the factor in samples of this tissue

Co-expressed genes (300):
HNRNPKP3, EPHA8, RP11-364M6.1, PABPC1P12, CEACAMP10, CIMIP2C, PDE6D, SIRT5, SLC52A1, SLC10A5, CFAP46, CCP110, RPS23P8, LY86, SLAMF7, RP5-836E8.1, RP1-152L7.5, DASS-23B5.1, RP11-129H15.4, SETP11, OR7E106P, CEACAM4, RP11-2G17.1, RP11-122G18.9, SUB1P1,
NPM1P51, LRRC63, CLEC10A, SDSL, NCF1C, KIF9, RP11-395C3.1, MBNL3, TSSC2, HSPD1P10, LL0XNC01-131B10.2, NLRC4, AFF1, HENMT1, CCL3L3, MTFR1, STEAP2, TSPAN13, LILRB3, NAIF1, ENTPD1, TPT1P9, TRH, LYPD6B, RPL27AP8,
RFX8, EIF1AD, P2RY6, BANF2, ARL4C, MTERF1, PARVG, SIGLEC12, HTN3, TRIM54, CYTIP, SNX16, OR7E36P, CCL3L1, HBEGF, FUT2, CCL3, SPTA1, CUL3, RRP9, DNAJB1P1, RSU1, MINDY2, TUBGCP2, HLA-DPB1,
RBKS, YIF1B, PNMA5, ALG2, BIN2, PHLDA2, BBS5, RP11-232L2.1, CYC1, RP11-490G8.1, SYT9, PYROXD1, EVI2A, CEP20, ABLIM3, ANKRD30B, ATP5F1E, SLC51A, ACP7, PTPRT, HNRNPA1P42, EID3, BARX2, CPVL, IL18RAP,
EARS2, GRPEL1, ARMH1, RP11-613M10.9, SIGLEC10, DEFB1, GJB4, SOWAHD, ZNF233, CLOCK, ACY1, STK17B, HES6, CTB-1048E9.7, AGTPBP1, EEF1DP7, TLR3, BANP, IGFLR1, PMAIP1, CTD-3131K8.1, YIPF6, RPL39P5, RP3-522P13.2, ADAM5,
SFXN4, TNFSF4, BSND, SLC25A40, CABP7, RNASE6, CLEC12A, UBE2F, TPT1, ARHGAP9, P4HA3, PRDX3, ATP6V1H, SPNS3, FCGR1A, AMY2A, CICP7, VPS37C, CALML4, CTD-2207O23.10, TUNAR, PIK3CG, CD28, RP11-343H5.4, RP11-467J12.4,
CD300LF, PKIB, RFK, RP1-232L22__B.1, CD37, NOL3, RP13-235E23.1, TMEM97P1, RP11-809N15.3, AL022578.1, ASCL4, DDX43P1, FES, XPO6P1, SNX18P14, HMGB3P31, RSL24D1P1, RPL12P9, CLEC7A, RUNX3, HAUS6P3, RP11-460N20.4, AL772307.1, ETDB, RP11-473P24.2,
COX6B2, RP11-428P16.2, RP11-452D2.1, COX6C, HLA-DMB, RP11-343C2.10, BRD7P5, TCAM1P, CD14, AGGF1P3, CCR9, PATL2, SNX18P24, LECT2, CFAP97D1, PRELID3B, THEMIS2, HHIPL1, RGS18, SMIM12, H3C4, TLR8, CTC-479C5.12, FHP1, ZNF257,
ZNF75BP, SYTL3, LY9, SEH1L, CFAP221, NACAP8, MASP1, CASP1, AC007041.2, RMND5B, KLRC4, HSD17B13, BATF3, SLC22A13, PRMT9, ZNF263, CTNNBL1, CNPY2, IL17RE, RPL7P46, SPCS1, FGR, KCNH5, RP11-215A21.2, AC004980.7,
RPL17-C18orf32, CRYZL1, LDAH, CACNA1G, RP11-22C11.1, LARP6, FYB1, STAM, GCSH, KCNE3, ARHGAP11B, LDHAP2, SLC20A1, PLAC8, SERPINB9, NDUFB10, DDX11L2, HOMER1, HLA-DQB1, TMEM108, ICOSLG, TNPO1P2, RP11-569G9.7, C9orf72, OSTC,
ENPP7P11, RASGRP2, FAM220A, CNTF, AL513122.1, RAB3IP, CD86, PDCD10, TATDN1, RP11-298I3.5, ZMAT5, HCST, PAQR3, CWC15, TP53TG3C, ACTG1P12, UTP6, CDH12, STAM2, SFXN1, TFAP4, SH3BGRL3, ARMC8, MTF1, RPL35AP33,
SLC2A3, RPS6KA6, DCAF13P3, PCYT2, METAP1, CNOT2, NOS2P3, LMNTD1, PELI1, DOK2, PSORS1C1, CIMIP1, CCL4, UGT1A8, LYARP1, ARHGEF6, RPL30P12, RPUSD3, GMIP, FCMR, EAPP, SLC2A14, GLTPD2, MARVELD3, HSP90AB2P
